# Full Descripion

Organism: Homo sapiens
Source: Enrichr library Enrichr Users Contributed Lists 2020
Set type: gene lists contributed by users
Resource: https://maayanlab.cloud/Enrichr

Genes (968):
GRIP2, PSME2, CSMD2, ACP2, CACHD1, PIK3CA, FMO1, OR5K2, OR1A1, GZF1, FILIP1L, CHCHD3, ZNF324B, DNAH12, DST, HEXB, C2CD4C, TNFAIP6, ACOT4, VPS13B, ANKHD1-EIF4EBP3, RAB3B, DMKN, SLC15A2, IRF2BPL,
UBE2Z, NHLRC2, FSD2, COL26A1, ATAD5, ECI2, CLK3, SCAF8, INO80E, PLXNA2, CCDC40, MYO15A, P2RY1, MED13, ALG9, NBR1, OR56B4, CMYA5, ADCY3, DNAH9, NOP58, YAF2, ASB18, KIF26B, NRXN2,
NUCLEOLIN, OR10AD1, PRSS36, AFG2B, STK35, CRB2, IFFO2, RGSL1, LILRB2, TRIP6, SSC4D, C7, NT5C1B-RDH14, SNAPC4, XRN2, ARHGAP11A, MED16, LRRC4B, DUSP13B, ZNF444, OR8K1, CES5A, OR5K1, ITFG2, KATNAL2,
ALPK3, RALGAPB, PROM2, TRAPPC8, MICAL3, MCM3AP, WDR36, SYT10, PCDHA1, SNX29, CEBPZ, DENND1A, SFI1, KLHL20, BCL6, SNX18, TULP2, ANKRD31, STXBP5L, CYB561, MERTK, GSG1L, BLM, PRDM8, TAF1,
WDR89, TP53I13, PRRG2, TAS2R30, DAPL1, FRRS1, EEF2K, MXD1, DNAH10, TSPAN17, ADAMTS17, FREM1, SIPA1L2, CBLB, FNBP1L, TENM4, TSNAXIP1, COL2A1, SRSF7, MYOM2, TRPC4AP, CLOCK, APOB, STRIP2, PTPN11,
ASXL3, FSBP, KIF21A, NOS1, POFUT1, NAT1, DISP1, TAS2R43, USP36, ACVR1B, HIPK3, TUBAL3, CIC, CEACAM5, COBL, PHLPP1, UBR7, LRRC43, HEPACAM2, PRX, MMP19, ENO3, NUDT19, OR8I2, METTL16,
KDR, GPR180, TRMT1, RUSC2, MYO7B, ZNF107, ZZZ3, EN1, OTOF, ABCB11, SLC39A3, TTC39A, DCST1, GAK, RRP12, PKHD1, ZSWIM5, FAT2, NADSYN1, PDLIM4, NOTCH1, PURB, ANKAR, ZNF784, MKI67,
RNF123, COL7A1, CEACAM7, EPG5, HOOK2, LAMC1, RPGRIP1L, ABLIM1, MAP1A, IMMT, CSNK1G2, USP10, LILRB5, LZTS2, RAPGEF6, LRRN2, SAP30L, PAFAH2, PTPRQ, CLCN5, RUNX1, KBTBD8, ABCA3, ARHGAP20, SCN4A,
PLEKHA6, PARD3B, DBI, SH3PXD2B, ZFAND1, RASGEF1C, SEMA4G, FBXW5, BCORL1, RADIL, GM2A, BRAP, PLXNB1, AP3B1, SLC36A1, FMN1, KLHL40, CFAP43, CASP4, PDS5B, FOLR2, SNAI3, ANK2, TNK2, GNAS,
ZC3H7B, FUCA2, CHIT1, BCL2L11, PEAK1, ARID1B, DDX28, MAGEB1, FLNC, GNPTAB, UBN1, FAF2, SCARA5, UBE3D, NACA, NEBL, RNF223, POLR3B, SVIL, LSG1, MYL12B, HSD17B11, AGPAT3, CLSTN3, ADAM9,
TKTL1, SIX5, OR4C45, SERINC1, SERPINB11, RFTN1, NECAB2, FRAT1, SNTG1, CEP63, BCKDK, INSM2, TSC22D1, ERMARD, SKA3, BMI1, ZNF622, HEATR5B, EDNRB, CENPK, EXOC1, MPDZ, GPR139, TRPM6, GSTO2,
SGSM3, OSBPL1A, BPIFC, RNF40, MICALL2, SQSTM1, TEX15, BAZ2B, TRAM1L1, PALM3, SPAG17, ZNF777, OR5J2, CA11, AMZ1, ZNF3, PSG7, PLAGL1, TOM1L1, DENND1B, PSG1, ETV3, TPRKB, TAS2R33, KIAA0753,
GMNC, NDUFS8, ZNF853, PRSS27, DLEC1, TULP3, ERCC5, GRIFIN, HSPA4L, FAM171A2, SLC26A5, NUP88, ITGB5, B4GALNT1, TTLL7, LRP2, GPR150, OR2L2, DMGDH, HDAC6, PARVG, MEX3C, SLC44A1, TOM1L2, TLCD2,
ZKSCAN2, MTMR14, SYCP1, MYO1D, VASN, LILRA4, MVP, OR10P1, ZNF473, NOM1, EDEM2, RAG1, SLC6A9, PSG8, CR2, SORL1, SYN2, KANK4, GALNT11, ZSCAN2, GOLGA4, JMJD1C, USP37, CFAP57, LARP6,
OBSL1, RASAL3, GJB3, SNX29P2, ADNP, ELFN1, ADAT2, GNB5, GFPT2, PRTG, YIF1A, HEATR6, EIF2AK4, MYH6, UNC5C, XKR5, TBCK, INSM1, CCDC178, HIP1, TAOK2, TBX19, FPGS, SEC24A, DPP4,
NUDCD1, OR8K5, PLAA, SMC4, UHRF2, PIEZO1, HCN3, C2CD4B, ZNF91, GXYLT1, ADD1, KRT82, ZBTB4, ENPP1, ADGRV1, CEP72, CLASP2, MYL12A, MDM4, SEMA4C, TAF1C, FBXO17, TTC22, ACOT8, PBXIP1,
ASPN, ISYNA1, KALRN, CEBPD, LILRA6, SEMA3F, USP45, PINX1, PAX6, POLD2, BTG3, BAIAP2L2, XIRP1, TMEM125, MYO7A, TAAR2, KAT6B, MAP7D1, GCA, NAT9, TPGS2, UEVLD, PRG2, KHSRP, NKAIN3,
CATSPERB, ZNF469, RSPRY1, ATP8B2, DCDC2C, GLT6D1, TRIM42, IQGAP1, SLC22A13, DTX4, ALG14, SMARCC1, TBX6, ARHGEF12, TAS2R50, FAM76B, CELSR3, CTNND1, NCOR2, PCM1, USP9Y, ARHGEF40, RARS2, HCN4, HMCN1,
GRIP1, TAS2R46, ATN1, IDO1, TMEM204, MMP24, GPR87, CASP5, SCAMP3, ACE, RNLS, TRRAP, C1QL3, GJA10, KRTAP4-5, NDRG3, ZSCAN12, GCNT2, EGR4, DACT2, HGFAC, SALL2, ADIPOR1, UBE4B, ZSCAN5A,
ZDHHC21, ANKHD1, PTAFR, ANKRD22, MTSS1, JMJD8, CEP164, TMBIM4, AKIRIN2, BAALC, LRTM3, DNAH11, PLS3, ZNF324, BMPR1B, VPS13D, PFKFB2, EVI5L, MLYCD, BCAR1, DIS3, PKHD1L1, MEOX2, SLC33A2, SUPT5H,
TMPRSS7, SSR3, LRCH3, OTOG, LIMA1, ADPGK, EDEM1, LILRB1, ATP13A1, FN1, ATP2C2, LOXL2, MEX3B, GALNT14, MFAP4, COL1A1, CEP83, TAS2R19, TRNAU1AP, ARFGAP2, BSN, PNPLA1, R3HCC1, OR8U1, ZNF880,
CYP3A43, CERS5, APBA2, TAS2R36, PLXDC1, PSG3, ZFYVE26, DACT1, BBS5, CAPN9, LARP7, RAB3GAP2, CTSD, TAC4, PRKAB2, SLC5A4, SLC38A11, PRKDC, BUB3, SLC4A2, LAMA2, GPR18, RELB, FANCM, RARA,
CA3, BIVM, SH3TC1, ATP8B4, DCTN4, COL6A1, OR5AK2, KANK1, DLL4, FOXO1, SLC25A38, FSIP2, WDR62, ANKRD35, GPC5, HAUS4, DEPDC1, PHF10, MYL2, PPCDC, LRRC73, SP6, NPTX1, OR52I2, NT5C1B,
ZSCAN5B, DENND4C, SLC34A3, OR8A1, ADAM8, COL6A3, ZNF142, SCLT1, GMEB2, HSPG2, ASIC5, PEG3, TAS2R45, LAP3, DPP8, OR8U9, PIGW, PKN2, NDUFS4, NCOA6, MED26, ADM, ZNF438, SLC6A19, PLA2G3,
SPEG, BPIFA1, CLEC11A, KIAA0319L, ACTN2, PLXNA1, UROD, STRN3, ATXN3, LTN1, SOX21, KDM3B, BIRC2, ERP27, PARD6A, SRRM2, ZNFX1, C2CD2L, GPRC5B, LRIG2, BBS9, OR52I1, TARS2, STAC2, PNKP,
CEACAM6, HEPACAM, ATP2B3, ERCC6, SCTR, GRTP1, CH25H, ANO5, NEURL1, FBRSL1, TBC1D30, RNF213, SPATA31E1, TTN, SETD4, CIT, ELF4, RLF, RCCD1, TTC39B, CDT1, RETN, CD46, ACOX2, ATP2A1,
TRPM2, PRICKLE4, CELSR1, IQGAP3, MLLT6, CLDN19, TF, LAMA3, PCK2, KIZ, SLC5A11, CACNA2D3, PNPLA8, PPIL2, TAS1R3, STON1, RPUSD4, PCDHGA5, SIRT3, NDUFAF3, PDE4DIP, TAS2R31, UXS1, DNAAF2, OR1A2,
MTCH2, TLN1, TUBB4B, SCAPER, TDG, DNAJB5, MCOLN2, PRSS58, DNAH3, STARD5, CPB1, DTYMK, SLC37A2, HMX3, MAPKAPK5, DTNBP1, ARHGEF26, PCIF1, ABCA4, TSPYL5, INHBB, SEMA6C, STON1-GTF2A1L, NKX1-1, TPRN,
FGFRL1, HEMGN, LRFN4, EPHA6, CCDC30, STK11IP, PHTF1, USP26, POC5, R3HDM1, PRIM2, CCDC66, EIF5B, SPTBN5, CTRC, INSIG2, ASPH, FBXO10, RABEPK, ABCC6, AMMECR1, ANAPC5, RHOJ, OS9, DDX31,
CDK3, ADAR, ATP8A1, TEX26, SYT3, THUMPD3, HS6ST3, CERCAM, LILRA2, DENND4A, PSG9, CD7, TSPAN9, LILRA1, RPTOR, PKD1L1, RBM26, CEACAM1, AGAP3, SNIP1, ITIH6, SELENBP1, RAB11FIP3, PLCH2, ECM1,
KIF13A, TOP2A, KLK12, NUAK1, PARP9, HCRT, UTP6, SHANK2, SLC38A10, MYOM1, TTC13, DIAPH1, SECISBP2, CCR3, ABAT, HFE, SIKE1, ARRB1, OR5AK3P, CDC14A, FAM171A1, SAMD4B, BUB1, COMMD3, ADAMTS1,
NCOA2, CGREF1, TNFAIP1, PTPRU, CDK2, TTLL3, CPSF4L, PANX3, HECW1, CLN6, SORBS1, UBR4, ABCB10, MAGEB4, CAB39L, CACNA1B, TAF1L, SLC5A5, DMXL2, CRISPLD2, DALRD3, CYP2U1, XAF1, ACAD10, NKAIN2,
UBA3, UNC119, BRF1, SPAST, SLC7A1, TAS2R20, OR2L8, FAM184A, ZFP41, FOLR3, NAT2, COLEC11, RCAN2, ARAP2, MAGEB2, PKD1L3, BACH1, DCAF6, ARFGEF1, LAMA1, KAT2B, ADGRF4, FLT4, OR2L3, PRG4,
FGF22, CEP250, RASD2, SCRIB, NLRP14, INVS, AACS, VDR, DCAKD, CACNA2D1, PRRT3, GFM2, CRISP3, NVL, QRFPR, CNTRL, EGF, FBXO33, RSBN1L, TAF10, PFKP, LMCD1, PHYKPL, LILRA3, ZNF729,
KRTAP4-3, CYP3A5, GSE1, SRP72, WNK2, BAZ1B, MRPL19, DPY19L3, HEG1, NNT, TMEM218, KTN1, SBK2, PTPRS, KBTBD2, L3MBTL3, GARNL3, SUCLA2, CDH5, ENTPD1, LHX4, CNOT4, PSG4, SNRNP48, CD276,
DACH1, SPSB3, ZNF691, LGR5, DYSF, ROR1, TCF15, PEA15, CSMD3, KRTAP4-11, SAMSN1, GNL3L, PLA2G2E, ABCC5, TAF6L, MAST1, COMMD3-BMI1, LRRC31, UGGT2, ZSCAN5DP, SYTL3, ABCA9, SLC13A2, VCAN, ZNF99,
MANBA, NOTCH2, RNPC3, PSG6, LMO7, RHBDF2, SETD1B, ALG2, TSHZ2, RASSF6, NME5, UBAP1L, DISP2, USH1C, PCNT, TAF9, CHRNB1, HMMR, IL17D, USH2A, MUSK, ADORA2A, GGA2, ANO9, MFSD2A,
SLPI, ROR2, ZNF639, SPRY1, OGFOD1, DCUN1D2, PRR14, CHTF18, SEMA4D, MIDN, MTHFD1L, MOBP, PCK1, FGD4, CDK13, NCOR1, UNC5A, ZNF208, MGA, RASSF4, IFRD1, TMEM235, GATB, TCHP, CHD4,
NUSAP1, PRRC2B, FADS6, OR2L5, FGD3, P3H2, ASPM, DOCK6, ABCG5, LRP1, RNF31, CARS2, ZRANB3, SLC39A4, ZSCAN5C, RAPGEF2, TRIM32, SPDYA
